# CLOVES syndrome

Organism: Homo sapiens
Source: Orphanet rare diseases and associated genes

A rare developmental defect during embryogenesis characterized by congenital lipomatous overgrowth, complex and progressive combined vascular malformations affecting the trunk, and epidermal nevi.

Associated genes (1):
- PIK3CA (phosphatidylinositol-4,5-bisphosphate 3-kinase catalytic subunit alpha): disease-causing somatic mutation(s), PMID:22658544

Identifier: ORPHA:140944
Parent terms: is a Overgrowth or tall stature syndrome with skeletal involvement; is a PIK3CA-related overgrowth spectrum disorder; is a PIK3CA-related overgrowth spectrum disorder with vascular malformation; is a Syndromic venous malformation; is a Syndromic geographic pattern capillary malformation; is a Rare genetic nevus; is a Genetic subcutaneous tissue disorder; is a Genetic complex vascular malformation with associated anomalies; is a Subcutaneous tissue disease; is a Rare nevus; is a Slow-flow malformation, venous type
